Organism: Homo sapiens
Source: Probes & Drugs

Targets (8):
- CYP2A5: biochemical pActivity 6.22
- CYP2A6 (cytochrome P450 family 2 subfamily A member 6): inhibitor; biochemical pActivity 7.4; cellular pActivity 7.4
- CYP2B6 (cytochrome P450 family 2 subfamily B member 6): biochemical pActivity 4.02
- CYP2C19 (cytochrome P450 family 2 subfamily C member 19): biochemical pActivity 4.66
- CYP2C9 (cytochrome P450 family 2 subfamily C member 9): biochemical pActivity 4.93
- CYP2D6 (cytochrome P450 family 2 subfamily D member 6 (gene/pseudogene)): inhibitor; biochemical pActivity 4.95
- CYP2E1 (cytochrome P450 family 2 subfamily E member 1): biochemical pActivity 4.07
- CYP3A4 (cytochrome P450 family 3 subfamily A member 4): biochemical pActivity 4.33

Compound: (5-(PYRIDIN-3-YL)FURAN-2-YL)METHANAMINE
